Abnormal uvula morphology
Homo sapiens, Human Phenotype Ontology gene annotations

Abnormality of the uvula, the conic projection from the posterior edge of the middle of the soft palate.

Identifier: HP:0000172
Synonyms: Abnormality of palatine uvula; Abnormality of the uvula
Parent terms: is a Abnormal soft palate morphology
Child terms with annotated genes: Bifid uvula (174); Aplasia/Hypoplasia of the uvula (33); Broad uvula (4); Long uvula (1); Narrow uvula (1)

Genes with this phenotype in their diseases (2):
- ALG3 (ALG3 alpha-1,3- mannosyltransferase): ALG3-CDG (ORPHA:79321, very rare)
- SERPING1 (serpin family G member 1): Hereditary angioedema type 1 (ORPHA:100050, occasional)

Further genes annotated to more specific terms (207):
ITGAV, PAN2, GJA8, WDR35, TP63, MAD2L2, TBX1, GJA5, HAAO, SLX4, FANCA, TBCE, TXNL4A, SIX1, SHH, RXYLT1, COL2A1, B3GALNT2, GLI3, SMAD4, EYA1, FANCE, COL11A1, FAAP100, SPEG,
FANCF, MEG3, SNRPN, FGFR1, DVL1, STAG2, SEC23A, BRCA1, EFEMP1, FTO, FILIP1, B4GALT7, SUPT16H, PI4KA, EIF4A3, RYR1, DST, ORC6, RPL5, FGF8, PTDSS1, FBXO11, GMNN, GRHL3, POMT1,
FANCI, SATB2, MYL11, IRF6, FANCG, FANCM, ERCC4, FKRP, POMGNT2, FKTN, RPS23, TGFB2, PIGY, ALG9, KMT2D, POLA1, RPS28, XYLT1, SMAD3, COL11A2, ORC1, PTCH1, TGDS, DAG1, DLK1,
BRIP1, HYLS1, FANCL, RNU4-2, BCOR, SIX3, IFT140, RTL1, AMOTL1, USP9X, PGAP1, CRIPTO, SMPD4, CRPPA, SMC1A, KCNN3, PALB2, FGFR3, PIGO, TGIF1, RAD51C, KCTD1, PGAP2, KDM2B, AMER1,
B9D2, SEPTIN9, PLCB4, FANCC, PIEZO2, DISP1, KIF14, FANCB, KDM6A, HYAL1, UBE2T, MAP3K7, CDH11, GAS1, KDM6B, PIGL, CDC45, ARMC9, SEPHS1, MSL2, EDN1, STAC3, ZIC2, POMT2, POGZ,
DHCR24, SLC39A13, CDON, CUL3, TWIST1, FOXI3, ROR2, DDX59, SIAH1, METTL23, BGN, RFX7, AMMECR1, DLG3, AEBP1, INTS11, RAD51, TGFBR2, TGFB3, GNAI3, ZEB2, IPO8, POMGNT1, DHCR7, POMK,
SMCHD1, TTN, SKIC3, BMP4, STIL, B4GAT1, BRCA2, SHMT2, PRR12, FGF10, KMT2C, GLI2, SON, ATP6V1B2, KIF7, TGFBR1, COL4A1, NODAL, BIN1, TCTN3, PSMD12, PIGV, SMARCD1, FANCD2, FGFR2,
NXN, PIGW, CDC6, LARGE1, UBB, PGAP3, RNU4ATAC, DLL1, XRCC2, IGBP1, FOXH1, SELENOI, KCNK9, RECQL4, KCNH1, ORC4, CDT1, HNRNPK, KAT6B, CHD4, FLNA, PPP1CB, PLCH1, CTNNB1, ASPH,
SMS, SPTBN1, SMAD2, DDX3X, PGM1, RFWD3, TBX22
